GO term: rRNA methyltransferase activity
Species: Danio rerio
Database: Gene Ontology annotations
Description: Catalysis of the transfer of a methyl group from S-adenosyl-L-methionine to a nucleoside residue in an rRNA molecule. The methyl group can be transfered to the nucleobase or to the ribose group of the nucleoside.
Identifier: GO:0008649
Parent terms: is a RNA methyltransferase activity; is a S-adenosylmethionine-dependent methyltransferase activity; is a catalytic activity, acting on a rRNA
Child terms with annotated genes: rRNA (adenine) methyltransferase activity (4); rRNA (cytosine) methyltransferase activity (3); rRNA (uridine) methyltransferase activity (4)
Aspect: molecular function
Evidence codes: IEA electronic annotation

Genes annotated directly (1):
- ftsj3 (FtsJ RNA 2'-O-methyltransferase 3): enables, IEA

Further genes annotated to more specific terms (11):
- dimt1l (DIM1 dimethyladenosine transferase 1-like (S. cerevisiae))
- fdxacb1 (ferredoxin-fold anticodon binding domain containing 1)
- mettl25b (methyltransferase like 25B)
- mettl5 (methyltransferase 5, N6-adenosine)
- mrm3a (mitochondrial rRNA methyltransferase 3a)
- mrm3b (mitochondrial rRNA methyltransferase 3b)
- nop2 (NOP2 nucleolar protein homolog (yeast))
- nsun5 (NOP2/Sun RNA methyltransferase 5)
- nsun6 (NOP2/Sun RNA methyltransferase 6)
- tfb1m (transcription factor B1, mitochondrial)
- trmt2b (tRNA methyltransferase 2B)
